Organism: Saccharomyces cerevisiae
Source: YeastEnrichr library GO Biological Process 2018
Set type: genes annotated to a Gene Ontology biological process

Genes (10):
GCR1, MIG1, MIG2, NRG1, NRG2, SNF8, SPT6, TUP1, VPS25, VPS36

Gene set: negative regulation of transcription from RNA polymerase II promoter by glucose (GO:0000433)
